microRNA set: NONHSAG014858
Species: Homo sapiens
Database: miEAA, NPInter mature

microRNAs (4):
- hsa-miR-424-5p
- hsa-miR-1298-5p
- hsa-miR-382-5p
- hsa-miR-205-5p
